RNA5S7 (Homo sapiens): relations recorded in curated interaction databases

RNA5S7 interacts with RPL5 (BioGRID) [PMID 10491318]; TRIM25 (BioGRID) [PMID 29117863].